membrane
Candida parapsilosis CDC317, Gene Ontology annotations

A lipid bilayer along with all the proteins and protein complexes embedded in it and attached to it.

Identifier: GO:0016020
Parent terms: is a cellular anatomical structure
Child terms with annotated genes: prospore membrane (15); plasma membrane (29); clathrin-coated pit (3); outer membrane (5); extrinsic component of membrane (2); organelle membrane (84); ascus membrane (1); nuclear outer membrane-endoplasmic reticulum membrane network (26); coated membrane (18); prospore membrane leading edge (1); side of membrane (6); plasma membrane region (10); membrane protein complex (59); membrane microdomain (3)
Aspect: cellular component
Evidence codes: IEA electronic annotation

Genes annotated directly: located in, IEA (382):
MNT2, CPAR2_208160, XUT1, CPAR2_602340, MEP2, CPAR2_204100, CPAR2_109550, CPAR2_600690, CPAR2_200240, STT3, CPAR2_202580, CPAR2_200830, TVP18, CPAR2_104960, CPAR2_402960, FRP3, LYP1, GEF2, PEX13, SSU1, VAM3, CPAR2_212440, CPAR2_603800, CPAR2_101870, DUR3,
NHX1, PHM7, AFG3, RBD1, CPAR2_101570, CPAR2_404390, CPAR2_602360, CRP1, EMP46, CAN1, CPAR2_212230, CPAR2_106680, ALO1, MDR1, CPAR2_703330, SYG1, KTR2, CPAR2_407310, AGP2, CPAR2_210900, ROA1, ATP5, MNT3, CPAR2_103160, CPAR2_804430,
CPAR2_107070, TRK1, URA1, YCF1, MDL1, CPAR2_303950, COX15, CPAR2_206320, HIP1, SUL2, CPAR2_106690, CPAR2_108370, CPAR2_807310, CPAR2_800740, CPAR2_403670, DES1, ISC1, HGT17, CPAR2_108310, cox1, CPAR2_504090, CPAR2_407290, OLE1, LAC1, CPAR2_203110,
VCX1, CPAR2_502340, AGP3, ALP1, CDS1, CPAR2_103310, CPAR2_207650, CPAR2_107960, HGT10, OST1, GPI2, CPAR2_503260, AXL2, CPAR2_201560, CPAR2_502460, CPAR2_403820, CTR1, CPAR2_703260, CPAR2_106670, CDC50, CPAR2_203650, CPAR2_701650, CPAR2_212900, CPAR2_210360, CPAR2_700990,
CPAR2_803810, SEC34, HNM1, ENA2, CPAR2_402850, CPAR2_807610, CPAR2_108240, MNS1, ERG24, CLA4, PMT4, HGT18, CPAR2_801820, FIG1, CPAR2_600260, ALR1, CPAR2_403280, ITR1, HGT19, SMF12, PHM5, CPAR2_806120, CPAR2_213230, PEP1, CPAR2_208190,
CPAR2_405490, CPAR2_502790, CPAR2_600460, CPAR2_301480, CPAR2_808460, cytb, TIP1, CPAR2_601150, CPAR2_303480, CPAR2_212360, CPAR2_700030, CPAR2_302920, CPAR2_201850, LEM3, CPAR2_200190, CPAR2_804220, CPAR2_404630, PMA1, CPAR2_200880, CPAR2_603750, HGT13, KEX2, CPAR2_304160, MUP1, CPAR2_703140,
CPAR2_601880, CPAR2_703800, ZRT2, cox3, MNN10, CPAR2_805670, STE2, CPAR2_801660, CPAR2_213130, RCE1, CPAR2_201900, CPAR2_101330, CPAR2_303160, CPAR2_204940, PTR2, FCY21, CPAR2_400660, CPAR2_105400, CPAR2_203490, PHO87, IMP2, CPAR2_403710, VTI1, CPAR2_213330, PMR1,
SFT2, HGT3, CPAR2_603740, CPAR2_212370, SGE1, CPAR2_807620, MNT1, PEP12, LAG1, PHO89, CPAR2_100570, CPAR2_407250, CPAR2_108360, CPAR2_213240, CCC2, CPAR2_407780, CPAR2_103340, CNT, CPAR2_201990, CPAR2_600730, PMT6, RHB1, SSO2, CPAR2_601040, CPAR2_301120,
CPAR2_401980, TPO5, MCD4, CPAR2_106700, CPAR2_405070, CPAR2_212860, GAP6, CPAR2_108220, CPAR2_205610, CPAR2_502800, FEN1, CPAR2_406250, ECM3, CPAR2_403840, CPAR2_500760, RAS1, MID1, CPAR2_201120, CPAR2_502450, SCS7, CPAR2_405280, CPAR2_213980, CPAR2_106560, RIP1, SLC1,
CPAR2_806720, CPAR2_213590, ADP1, SPF1, CPAR2_808390, cox2, SSH1, PMT1, CPAR2_402410, CPAR2_807640, CPAR2_700050, CPAR2_503090, CPAR2_803540, CPAR2_401580, CPAR2_703000, NIK1, GAP2, NCE102, ATM1, CPAR2_211340, PHO91, CPAR2_108350, PMT5, CPAR2_403220, CPAR2_403650,
CPAR2_110160, CPAR2_802070, CPAR2_407150, CPAR2_501340, CPAR2_300560, CPAR2_209670, CPAR2_200150, CPAR2_210150, CDR3, MDL2, CPAR2_402050, CPAR2_203150, CPAR2_207430, CPAR2_202050, CPAR2_402040, CCH1, CPAR2_107230, FCY23, ERG28, ERV29, HST6, CPAR2_701510, CPAR2_212100, CPAR2_213250, AQY1,
CPAR2_101860, CPAR2_200690, IMP1, MNN11, GPT1, CPAR2_106390, MRS2, CPAR2_205440, CPAR2_806550, CPAR2_100490, FEN12, CPAR2_108070, CPAR2_801110, CPAR2_801570, MEP1, SPO75, DUR4, CPAR2_108340, EMP70, SEC61, CPAR2_109040, CPAR2_109920, CPAR2_102700, SDH4, HGT4,
GIT1, HGT5, CPAR2_212080, CPAR2_103610, HAK1, CPAR2_808530, OLE2, UFE1, ALG7, CPAR2_403890, ZRT1, CPAR2_301130, CPAR2_503660, CPAR2_803100, CPAR2_108320, CPAR2_502520, CPAR2_108090, CPAR2_212530, SNQ2, CPAR2_302700, RSR1, SLP2, CPAR2_400790, CPAR2_104560, CPAR2_300990,
CPAR2_803160, CPAR2_108000, CPAR2_208900, CPAR2_700370, GAP4, MLT1, CPAR2_800980, CPAR2_108460, PXA1, CTR2, ERG1, CPAR2_208760, CPAR2_407300, CPAR2_100560, CDR1, CPAR2_403590, CPAR2_808410, nad1, STE3, SMF3, CPAR2_103130, YDC1, ERG4, CDR1B, NCR1,
CPAR2_109030, CPAR2_703390, VPS34, HSP30, CPAR2_204020, CPAR2_400100, TOK1, CPAR2_208050, SSY1, TLG2, CPAR2_212350, CPAR2_104550, CPAR2_502810, CPAR2_808970, PHB2, PMC1, KTR4, CPAR2_108210, CPAR2_406420, MNR2, CNH1, CPAR2_212850, RTA3, GPI1, ARR3,
CPAR2_807510, CPAR2_600020, CPAR2_806710, PXA2, YOR1, PMT2, GNP1

Further genes annotated to more specific terms (132):
- CPAR2_407590 (uncharacterized protein)
- SPT14 (phosphatidylinositol N-acetylglucosaminyltransferase)
- TFP1 (H(+)-transporting V1 sector ATPase subunit A)
- VMA13 (H(+)-transporting V1 sector ATPase subunit H)
- ATG1 (serine/threonine protein kinase)
- CPAR2_702580 (uncharacterized protein)
- CPAR2_200030 (uncharacterized protein)
- CPAR2_403720 (uncharacterized protein)
- CPAR2_700320 (uncharacterized protein)
- CPAR2_210500 (uncharacterized protein)
- CPAR2_212950 (uncharacterized protein)
- CPAR2_602670 (uncharacterized protein)
- HOF1 (formin-binding protein)
- CPAR2_200610 (uncharacterized protein)
- CPAR2_103860 (DNA-binding ATPase)
- CPAR2_403240 (mannose-ethanolamine phosphotransferase)
- STE11 (mitogen-activated protein kinase kinase kinase)
- TOM40 (Tom40p)
- VMA11 (H(+)-transporting V0 sector ATPase subunit c')
- CPAR2_603580 (uncharacterized protein)
- FTH1 (Fth1p)
- VMA5 (H(+)-transporting V1 sector ATPase subunit C)
- VPH1 (H(+)-transporting V0 sector ATPase subunit a)
- CPAR2_802240 (uncharacterized protein)
- MYO5 (myosin 5)
- CPAR2_802970 (phosphatidylinositol N-acetylglucosaminyltransferase)
- CPAR2_805780 (uncharacterized protein)
- CPAR2_504120 (uncharacterized protein)
- FKS1
- CPAR2_405340 (uncharacterized protein)
- CPAR2_806510 (uncharacterized protein)
- CPAR2_205480 (uncharacterized protein)
- CPAR2_703920 (uncharacterized protein)
- HSE1 (ESCRT-0 subunit protein)
- VMA4 (H(+)-transporting V1 sector ATPase subunit E)
- CPAR2_109260 (uncharacterized protein)
- ATP7 (F1F0 ATP synthase subunit d)
- ANP1 (Anp1p)
- APL4 (Apl4p)
- CPAR2_104740 (uncharacterized protein)
- ERD1 (Erd1p)
- CDC24 (Rho family guanine nucleotide exchange factor)
- ORM1 (sphingolipid homeostasis protein)
- CPAR2_202410 (uncharacterized protein)
- FET3
- STV1 (Stv1p)
- ERO1 (ER oxidoreductin)
- SEC1 (Sec1p)
- CPAR2_203630 (uncharacterized protein)
- CDC42 (Rho family GTPase)
- SEC4 (Rab family GTPase)
- CPAR2_701740 (uncharacterized protein)
- CPAR2_200420 (uncharacterized protein)
- CPAR2_703010 (uncharacterized protein)
- FMP45 (Fmp45p)
- CPAR2_403790 (FG-nucleoporin)
- CWH41 (Cwh41p)
- SAM50 (SAM complex subunit)
- atp9 (ATP synthase subunit 9)
- YPT31 (Rab family GTPase)
- CPAR2_205600 (mitochondrial pyruvate carrier)
- CPAR2_501200 (sorting nexin 1)
- SEC21 (coatomer subunit gamma)
- SEC2 (guanine nucleotide exchange factor)
- ATP4 (F1F0 ATP synthase subunit 4)
- CWH43 (Cwh43p)
- CPAR2_600670 (uncharacterized protein)
- RGD1 (Rgd1p)
- CPAR2_805630 (FTR1 family protein)
- SEC27 (coatomer subunit beta')
- CPAR2_208520 (uncharacterized protein)
- CPAR2_206470 (uncharacterized protein)
- CPAR2_400550 (clathrin light chain)
- APL2 (Apl2p)
- FLC2 (flavin adenine dinucleotide transporter)
- CPAR2_808640 (uncharacterized protein)
- FTH2 (Fth2p)
- CPAR2_503830 (uncharacterized protein)
- GPA2 (guanine nucleotide-binding protein subunit alpha)
- IML1 (Iml1p)
- VPS27 (ESCRT-0 subunit protein)
- SAM51 (Sam51p)
- CPAR2_403530 (uncharacterized protein)
- ERG9 (bifunctional farnesyl-diphosphate farnesyltransferase/squalene synthase)
- APS3 (Aps3p)
- ECM7 (Ecm7p)
- VPS17 (retromer subunit)
- CPAR2_202650 (uncharacterized protein)
- CPAR2_806600 (uncharacterized protein)
- DPM2 (Dpm2p)
- SEC14 (phosphatidylinositol/phosphatidylcholine transfer protein)
- CPAR2_205010 (TOR complex subunit)
- RHO3 (Rho family GTPase)
- CPAR2_804530 (uncharacterized protein)
- ATG9 (autophagy protein)
- CHO1 (CDP-diacylglycerol-serine O-phosphatidyltransferase)
- CPAR2_402330 (H(+)-transporting V0 sector ATPase subunit d)
- CHC1 (clathrin heavy chain)
- CPAR2_208730 (uncharacterized protein)
- CPAR2_801940 (uncharacterized protein)
- PGA4 (1,3-beta-glucanosyltransferase)
- CPAR2_105870 (uncharacterized protein)
- APM1 (Apm1p)
- CPAR2_600370 (cytochrome c oxidase subunit VIb)
- CPAR2_503180 (coatomer subunit alpha)
- KAR2 (Hsp70 family ATPase)
- APL5 (Apl5p)
- SEC26 (coatomer subunit beta)
- AGE1 (Age1p)
- VMA7 (H(+)-transporting V1 sector ATPase subunit F)
- CPAR2_403020 (Zn(2+) transporter)
- MSS51 (Mss51p)
- CPAR2_400430 (clathrin light chain)
- CPAR2_803070 (Arf family guanine nucleotide exchange factor)
- CPAR2_805310 (uncharacterized protein)
- PTC6 (type 2C protein phosphatase)
- CUP5 (H(+)-transporting V0 sector ATPase subunit c)
- VMA2 (H(+)-transporting V1 sector ATPase subunit B)
- CPAR2_602790 (uncharacterized protein)
- VMA10 (H(+)-transporting V1 sector ATPase subunit G)
- MNN9 (mannosyltransferase complex subunit)
- CPAR2_211490 (uncharacterized protein)
- CPAR2_402130 (uncharacterized protein)
- CPAR2_202660 (H(+)-transporting V0 sector ATPase subunit c'')
- APM4 (Apm4p)
- CPAR2_212610 (H(+)-transporting V0 sector ATPase subunit e)
- TOR1 (phosphatidylinositol kinase-related protein kinase)
- LSP1 (lipid-binding protein)
- PEL1 (CDP-diacylglycerol--glycerol-3-phosphate 3-phosphatidyltransferase)
- ACT1 (actin)
- SEC62 (Sec63 complex subunit)
- HMG1 (hydroxymethylglutaryl-CoA reductase (NADPH))
